Gene set: rhombomere morphogenesis
Species: Danio rerio
Database: FishEnrichr library Phenotype GeneRIF Predicted zscore
Set type: genes predicted for the term from their co-expression with genes already linked to it

Genes (98):
id1 pard6gb alcamb sall4 sae1 prps1a dtl tdgf1 arf5 actl6a snai1a vox racgap1 amotl2a gpc4 lamb1a fgfr1a pou5f3 cdc25b vrtn smarca4a bms1 ddx39ab rac1a ccnd1
chd7 gspt1l ddx27 fzd7a igf2bp1 fzd7b sox11b ssrp1a ezh2 rbmx nucleolin her1 gsc her8a ybx1 akap12b dvl2 etv4 esco2 sox2 apela cdc6 leo1 bmp2b prim1
hcfc1a foxi1 uhrf1 selenoh snu13b ruvbl2 cdx4 lfng tbx16 dld vangl2 ror2 metap2b stm mych dkc1 rarab znf503 arf1 pbx4 smo cdt1 pnn yap1 ctcf
smarcc1a sox11a hdac1 ajuba fbl elavl1a ryk ncaph snw1 gar1 smad5 hes6 tbxta cyp26a1 qkia fgf3 nog1 nipblb rad21a ttk asb11 slc43a1a cdkn1ca
